# Athetosis

Organism: Homo sapiens
Source: Enrichr library Rare Diseases GeneRIF ARCHS4 Predictions
Set type: genes associated with a disease
Resource: https://www.ncbi.nlm.nih.gov/gene/about-generif

Genes (200):
CALM1 CIAO2B PET100 SCAMP5 ATP6V1F PSMB6 HPCAL4 MRPL14 TPPP CABP1 COX6A1 SCN1B ENO2 TMEM151B SAP18 GHITM NDUFC1 SLC22A17 SOD1 CEND1 NDUFS8 NDRG2 NGEF RUNDC3A ADAM11
DYNLL1 PIN4 PSMB7 FAM163B TMEM59L NDUFB11 SLC17A7 TXNDC17 KCNJ4 CHCHD2 DNM1 NDUFB3 ATP5MF HINT1 PSMB1 MAPK8IP2 MRPL51 ATP5PF PRDX2 SLC25A11 COX8A CA11 TIMM8B PHPT1 CAMK2B
LSM3 UQCRH CPLX2 CYCS LGI3 PHYHIP TOMM5 MGST3 SLC12A5 PSMA2 POMP CHN1 FKBP3 SNRPD2 GOT1 APLP1 COX5B NDUFS2 HAPLN4 VDAC3 NCDN CCK HIKESHI MAPRE3 UQCR10
SCN2B EEF1E1 NDUFS5 MICOS10 POLR2I CISD1 PDCD5 KCNJ9 QDPR COXFA4 NDUFB8 MRPL41 ATP2B3 NME1 CAMK2A PDK2 SKP1 PSD ATP5F1C UQCR11 KIF5A ATP5MC1 PIANP SDHB RPH3A
PRKAR1B VSNL1 FAIM2 SRP14 KCNQ2 NDUFB4 ANAPC11 SYN1 MRPS24 SSBP1 LYNX1 SERPINI1 MIF ATP5IF1 PHF24 PPA1 PACSIN1 RBX1 SYT1 SNCB ATP1A3 ATP5F1A PCMT1 STXBP1 NDUFV2
SULT4A1 RPL26L1 LAMTOR2 BCCIP MDH1 SLC25A4 ECHS1 NDUFB2 NDUFA8 ATP6V0E2 ATP5MK COX4I1 TIMM13 NDUFB6 SPTBN4 COX6B1 SNRPG ATP5MJ UQCRC1 ATP5F1B BEX4 CPLX1 MRPL15 RTN3 ATP2B2
PAIP2 SELENOW SNRPC COX7A2 NDRG4 ASPNAT PEBP1 NAPB ATP5PO RAB3A GABRD NDUFS6 SFTA3 COX5A MDH2 SYNGR1 SNAP91 PARK7 GNAO1 OLFM1 CHCHD1 NDUFAB1 SYP ATP5PB NDUFA1
WDR83OS UQCRFS1 FBXL16 TUBB4A SNU13 COX7B CLIP3 SNAP25 DCTN3 BSCL2 APBB1 SYN2 KCNT1 STX1B GRIN1 NDUFA2 ATP5MG B4GAT1 ELOB PNMA8B MRPL21 NDUFC2 BEX3 RBFOX1 COX7C
